GO term: 'de novo' L-methionine biosynthetic process
Species: Candida albicans SC5314
Database: Gene Ontology annotations
Description: The chemical reactions and pathways resulting in the formation of L-methionine, the L-enantiomer of (2S)-2-amino-4-(methylsulfanyl)butanoic acid, from simpler components such as L-aspartate or L-homoserine. This process occurs in plants, bacteria, archae and fungi.
Identifier: GO:0071266
Synonyms: 'de novo' L-methionine anabolism; 'de novo' L-methionine biosynthesis; 'de novo' L-methionine formation; 'de novo' L-methionine synthesis
Parent terms: is a L-methionine biosynthetic process
Aspect: biological process
Evidence codes: IEA electronic annotation

Genes annotated directly (2):
- CAALFM_C200390CA (cystathionine beta-lyase): acts upstream of or within, IEA
- MET2 (homoserine O-acetyltransferase): acts upstream of or within, IEA
